Organism: Homo sapiens
Source: miEAA, NPInter mature

microRNAs (20):
- hsa-miR-4302
- hsa-miR-551b-3p
- hsa-miR-502-3p
- hsa-miR-575
- hsa-miR-874-3p
- hsa-miR-145-3p
- hsa-miR-767-3p
- hsa-miR-3120-3p
- hsa-miR-1261
- hsa-miR-199b-3p
- hsa-miR-4277
- hsa-miR-365a-3p
- hsa-miR-501-3p
- hsa-miR-205-3p
- hsa-miR-216a-3p
- hsa-miR-548c-3p
- hsa-miR-214-3p
- hsa-miR-761
- hsa-miR-3157-5p
- hsa-miR-199a-3p

microRNA set: MAP6D1
